Zeb1 (zinc finger E-box binding homeobox 1)
Mus musculus, ChIP-Atlas target genes

Method: ChIP-seq peaks within 1 kb of the transcription start site, averaged over public experiments; at most 1,000 genes are listed

Genes ranked by mean peak score (26):
- Sfi1 (Sfi1 homolog, spindle assembly associated (yeast))
- Phyhipl (phytanoyl-CoA hydroxylase interacting protein-like)
- Tsga10 (testis specific 10)
- Gm3739 (predicted gene 3739)
- Fdft1 (farnesyl diphosphate farnesyl transferase 1)
- Unc5d (unc-5 netrin receptor D)
- Myo1d (myosin ID)
- Fnbp1l (formin binding protein 1-like)
- Tmem87b (transmembrane protein 87B)
- Lrrc8b (leucine rich repeat containing 8 family, member B)
- Dux (double homeobox)
- Hook1 (hook microtubule tethering protein 1)
- Cdh1 (cadherin 1)
- Ar (androgen receptor)
- Dnmt1 (DNA methyltransferase 1)
- Trp73 (transformation related protein 73)
- Grhl2 (grainyhead like transcription factor 2)
- Shc1 (src homology 2 domain-containing transforming protein C1)
- Notch3 (notch 3)
- Serpine1 (serine (or cysteine) peptidase inhibitor, clade E, member 1)
- Pkp3 (plakophilin 3)
- Neurog3 (neurogenin 3)
- Ajap1 (adherens junction associated protein 1)
- Epcam (epithelial cell adhesion molecule)
- Mgmt (O-6-methylguanine-DNA methyltransferase)
- Hif1a (hypoxia inducible factor 1, alpha subunit)
